# abnormal systemic artery morphology

Organism: Mus musculus
Source: Mouse Genome Informatics, Mammalian Phenotype annotations of single-gene genotypes
Further genes annotated only to more specific terms: 368

any structural anomaly of the arteries that carry oxygenated blood away from the heart to the body, as opposed to the pulmonary arteries, which carry deoxygenated blood to the lungs

Genes whose perturbation gives this phenotype (1):
- Nsun2 (NOL1/NOP2/Sun domain family member 2): Nsun2<tm1a(EUCOMM)Wtsi>/Nsun2<tm1a(EUCOMM)Wtsi>

Identifier: MP:0011655
Parent terms: is a abnormal artery morphology
Child terms with annotated genes: abnormal aorta morphology (288); abnormal subclavian artery morphology (63); abnormal uterine artery morphology (3); abnormal coronary artery morphology (38); abnormal carotid artery morphology (45); abnormal spiral modiolar artery morphology (1); abnormal brachiocephalic trunk morphology (7); abnormal kidney arterial blood vessel morphology (17); abnormal vertebral artery morphology (49); abnormal cerebral artery morphology (33); abnormal celiac artery morphology (6); inverse situs of great intrathoracic arteries (5); abnormal retina artery morphology (1); abnormal testicular artery morphology (1)
